GSC (goosecoid homeobox)
Homo sapiens, ChEA3 tissue library, innate immunity

Content: genes co-expressed with the factor in samples of this tissue

Co-expressed genes (300):
GALNT17, CTC-338M12.13, NPTX1, AMPH, OR7E103P, ING1, TNC, RP1-153P14.3, PIRT, GAP43, NGEF, CHRDL2, AHNAK2, SLC44A3, CHRNA7, RP4-680D5.4, IFFO2, IGHV3-32, RAET1M, RP11-51I5.1, RP11-197B12.1, RP1-97D16.1, ADAMTSL1, PXYLP1, SERPINA3,
RP11-548K12.7, ARL4C, COL4A1, OR4F5, RP11-22B10.3, HNRNPKP5, SOCS5P2, COL5A2, COL4A2, AE000658.30, GRIN2A, SEMA3B, UST, WEE1, RCAN2, PGM2L1, CH17-128G5.1, MYH7, IGF2BP2, POM121L9P, DNAH5, SLIT2, RP6-99M1.1, ARHGAP29, IGF1R,
DLK1, RP11-312B8.2, PDP1, EML1, RP11-109L13.5, PPP1CB, C1orf198, AKAP12, NEFL, DRC9, RP11-848P1.7, SCN4B, SLC44A5, MXRA5, PDE8B, KIR2DS4, RANP7, HCRT, DST, BACE2, RP11-822E23.3, SMOC2, OLFML2A, CPXM1, C5orf46,
BMERB1, NAV2, PCDHB15, PIEZO2, WWTR1, CHST3, THBS2, RP1-66C13.1, ALPK2, AEBP1, MTCL1, OR7E117P, SMAD1, PNKDP1, ENAH, MCHR1, KATNAL1, USP43, HAP1, TMEM65, GAB1, RP11-553L6.3, NEFM, MEST, PLEKHA4,
CNN3, SPOCK1, TMEM132B, GUCY1A2, RP11-9E13.4, GPC1, KCNN3, MEIS3, OSMR, CRIPTOP7, VGLL4, NACAD, BRCC3P1, SORBS2, SLC22A23, TEX55, CCN3, KRT18P61, ACTR3BP4, ADAMTS3, LHFPL6, RP11-216L13.21, SPARC, PCDHB10, SUCO,
CH17-140K24.5, CFAP45, TMEM263, DDR1, PROKR1, DIP2C, AC064836.3, PHB1P7, FRMD5, JAG1, FGFR3, TRIM9, PDE3A, MOXD1, TTLL7, SYTL2, RPE65, LARP6, STMN4, LNX1, PLAT, DENND2A, TRPC1, EGFR, CNTNAP2,
LCA5, FNDC4, CAV1, CCDC3, SEMA3A, RHOBTB3, RNF182, DSEL, XXBAC-B444P24.10, H3C1, GALNT13, SEMA6D, MTURN, DCBLD2, MAP4K4, OBSCN, PCDH18, SULT1C3, TRIM45, AL031601.5, RNF19A, PLS3, SDK1, RP11-331N16.1, GLIS3,
WASL, SHC2, FAT4, KIF5A, LTBP1, SCARA3, NXN, NECTIN3, PTPN21, ANTXR1, MLF1, SORBS1, LRRTM2, UBE2H, KCTD3, EDIL3, FMN2, KLRF1, CDON, SPTBN1, DTNA, KIAA1217, ELMOD1, TMEM132D, SYBU,
MPP2, LOXL2, SNX7, ATP1B2, IGFBP5, PRSS23, AASS, KCNG1, FSTL1, GABRQ, RND3, PTPN13, PLEKHG1, LAMA2, MPRIP, GPRC5B, B4GALT4, SCG2, SPTSSB, BMP5, MMP15, PRSS12, UACA, FAT1, PRICKLE2,
BICD1, CAMK2D, SEMA3C, TNIK, NPTXR, CLU, RP1-96H9.5, INHBB, AKAP6, STON1, PCDHB2, RNF144A, PTK2, MMP16, ID4, FKBP9, NPTX2, FBXL7, RUFY3, CFAP96, GNG3, SLAIN1, MBOAT2, LRIG1, MAP4,
PARD3, SPEG, C14orf132, SMARCA1, SYT11, EHBP1, KCNQ3, CAPN5, CRABP1, SEMA3E, TRIB2, NSMF, MAMSTR, AKT3, FBLN5, LAMA4, GAREM1, BEGAIN, ABTB3, NCKAP1, PGAP4, MYO5B, CEP250, PHF10, NTN1,
CXADR, SGCB, PAM, LGR4, MID1, GLI3, LRRC24, NAP1L1P1, ARMCX3, LRFN5, GABBR1, SCRN1, APP, CRB2, SH3BP4, YES1, H2BC16P, PON2, DCLK1, CELSR2, PCDHGB7, PRKCI, YAP1, CALD1, TSPAN5
